# Spinal cord disease

Organism: Homo sapiens
Source: Enrichr library Jensen DISEASES
Set type: genes associated with a disease
Resource: http://diseases.jensenlab.org/

Genes (21):
ADAMTS1, AQP4, AVPR2, BTK, CD4, CD40LG, CD8A, COL6A1, ERVW-1, FECH, GALNS, GNB1L, HBZ, HNRNPA1, HSF4, LTV1, MBP, SERPINH1, SOD1, TMTC1, TNF
